M14.54 Cell cycle
Homo sapiens, BloodGen3 blood transcription modules

Module aggregate: A6
Method: co-expression across 16 blood transcriptome conditions

Genes (18):
- PDP1 (pyruvate dehydrogenase phosphatase catalytic subunit 1)
- SCYL3 (SCY1 like pseudokinase 3)
- ZNF197 (zinc finger protein 197)
- HCFC2 (host cell factor C2)
- MPHOSPH9 (M-phase phosphoprotein 9)
- ZNF227 (zinc finger protein 227)
- SAV1 (salvador family WW domain containing protein 1)
- ATP11C (ATPase phospholipid transporting 11C (ATP11C blood group))
- UBA5 (ubiquitin like modifier activating enzyme 5)
- VWA8 (von Willebrand factor A domain containing 8)
- LZTFL1 (leucine zipper transcription factor like 1)
- NME7 (NME/NM23 family member 7)
- PUS7 (pseudouridine synthase 7)
- NEK1 (NIMA related kinase 1)
- CAAP1 (caspase activity and apoptosis inhibitor 1)
- TMEM135 (transmembrane protein 135)
- NSRP1 (nuclear speckle splicing regulatory protein 1)
- HS.415576
